Gene list: Growth Delay
Species: Homo sapiens
Database: Harmonizome dataset DisGeNET Gene-Phenotype Associations
Description: A deficiency or slowing down of growth pre- and postnatally. (Human Phenotype Ontology, HP_0001510)
Link: https://www.disgenet.org/browser/0/1/0/C0456070
Set type: phenotype
Association: gene-phenotype associations curated from genetic association studies
Measurement: genetic association by data aggregation from genome-wide association and other genetic association studies

Genes (243):
ABCC8, ABCD4, ACACA, ACTB, ACTG1, ADNP, ADSL, AGK, AHCY, ALDOB, ALOX12B, ALOXE3, ANK1, ANTXR1, AP1S1, AP4B1, ARID1B, ASXL3, ATL1, ATP6V0A4, ATP6V1B2, ATRX, AVP, BCOR, BMPR1A,
BTD, CAMKMT, CC2D2A, CCDC22, CD55, CHP1, CLCN7, CLP1, CLPB, COG4, COL17A1, COL6A1, COL7A1, COLEC10, CTNS, CYB5R3, CYP11B2, CYP19A1, CYP27B1, CYP2R1, DCHS1, DGUOK, DHODH, DPYD, DPYS,
DSG1, DST, DUOXA2, EFL1, EHMT1, EIF2S3, ELAC2, ELOVL4, ELP1, ENG, EPB42, EPG5, ERCC8, EXOSC3, FANCB, FANCG, FAR1, FARS2, FAT4, FBN1, FBXL4, FGFR3, FOXC1, FOXG1, FRMD4A,
FTCD, G6PC3, GATAD2B, GK, GLYCTK, GNAS, GNB1, GUCY2D, HADH, HIC1, HLCS, HMOX1, HRAS, HSD11B2, HTRA2, HUWE1, IL21, IL6, INTU, IRF2BPL, ISCA1, ITGB4, IYD, KCNH1, KIF7,
KMT2C, KRAS, KRT14, KRT5, LAMA3, LAMB3, LAMC2, LIAS, LIG4, LINS1, LIPA, LMNA, LPIN2, LRBA, LTBP4, MALT1, MAN2B1, MASP1, MCOLN1, MIPEP, MMP1, MMUT, MOCS1, MOCS2, MPLKIP,
MRPS22, MVK, MYMK, MYO5B, NAA10, NDST1, NDUFS4, NEXMIF, NHEJ1, NHP2, NIPBL, NKX2-5, NLRC4, NLRP1, NLRP3, NOD2, NPHP1, NPHP4, NPHS1, NPR2, NRAS, NSD2, NUBPL, NUP214, OFD1,
PAFAH1B1, PAH, PAX6, PAX8, PBX1, PEX19, PEX5, PGAP2, PGAP3, PHGDH, PHIP, PHKA2, PHKG2, PIGG, PIGH, PIGL, PIGO, PIGP, PIGV, PIGW, PIGY, PITX2, PLAA, PNPO, PNPT1,
PPM1B, PREPL, PRPS1, RAD51, RBBP8, RBCK1, RECQL4, RFWD3, RPGRIP1L, RPL5, RPS10, SAR1B, SC5D, SH3PXD2B, SIN3A, SIX1, SLC10A2, SLC17A5, SLC25A13, SLC26A3, SLC34A3, SLC3A1, SLC4A1, SLC4A4, SLC5A5,
SMAD4, SMG9, SMOC1, SNX10, SOX11, SOX2, SOX4, SPR, SPTA1, SPTB, STAG2, STEAP3, STING1, SUCLG1, TAFAZZIN, TAT, TBCD, TBR1, TBX1, TCIRG1, THRA, TMEM237, TMEM67, TNFRSF11A, TNFSF11,
TRHR, TRIP12, TRPS1, TSPYL1, TWIST2, UBE3B, UFM1, UNC80, UQCC3, VDR, VPS11, WFS1, WNT4, XRCC2, XRCC4, YARS2, YWHAE, ZBTB24
